# adenyl-nucleotide exchange factor activity

Organism: Gallus gallus
Source: Gene Ontology annotations
Aspect: molecular function
Evidence codes: IBA biological aspect of ancestor; IEA electronic annotation

Binds to and stimulates the hydrolysis and exchange of adenyl nucleotides by other proteins.

Genes annotated directly (6):
- HSPH1 (heat shock protein family H (Hsp110) member 1): enables, IBA; IEA
- GRPEL1 (GrpE like 1, mitochondrial): enables, IEA
- BAG3 (BCL2 associated athanogene 3): enables, IBA; IEA
- SIL1 (SIL1 nucleotide exchange factor): enables, IBA; IEA
- BAG2 (BAG cochaperone 2): enables, IEA; IBA
- GRPEL2 (GrpE like 2, mitochondrial): enables, IEA; IBA

Genes annotated directly: enables, IBA (7):
HYOU1, A0A8V1A7Z6, BAG1, BAG4, HSPA4, HSPA4L, BAG5

Identifier: GO:0000774
Parent terms: is a ATPase regulator activity
